# TRMT12

Organism: Homo sapiens
Source: Harmonizome dataset Pathway Commons Protein-Protein Interactions
Set type: interacting protein
Association: protein-protein associations from low-throughput or high-throughput protein-protein interaction data
Measurement: association by data aggregation

tRNA methyltransferase 12 homolog (S. cerevisiae). Wybutosine (yW) is a hypermodified guanosine at the 3-prime position adjacent to the anticodon of phenylalanine tRNA that stabilizes codon-anticodon interactions during decoding on the ribosome. TRMT12 is the human homolog of a yeast gene essential for yW synthesis (Noma and Suzuki, 2006).[supplied by OMIM, Mar 2008] (NCBI Entrez Gene Database, 55039)

Genes (2):
HNF4A, ONECUT1

Link: http://www.ncbi.nlm.nih.gov/gene/55039
